Relations of Homo sapiens ASB17 in curated interaction databases, through Pathway Commons

ASB17 interacts with ARF4 (BioGRID) [PMID 24337577]; ATP2A2 (BioGRID) [PMID 24337577]; BIK (BioGRID) [PMID 31387940]; CPD (BioGRID) [PMID 24337577]; ELOB (BioGRID) [PMID 24337577]; HSP90AA1 (BioGRID) [PMID 22939624]; HSP90AB1 (IntAct) [PMID 22939624]; HSPB1 (BioGRID) [PMID 24337577]; NFKBIA (BioGRID) [PMID 35174103]; PHB2 (BioGRID) [PMID 24337577]; RAB10 (BioGRID) [PMID 24337577]; RCN2 (BioGRID) [PMID 24337577]; RPL23 (BioGRID) [PMID 24337577]; SLC25A1 (BioGRID) [PMID 24337577]; SSR4 (BioGRID) [PMID 24337577]; TRAF6 (BioGRID) [PMID 35174103]; TUBA1B (BioGRID) [PMID 24337577]; TUBB (BioGRID) [PMID 24337577]; TUBB2B (BioGRID) [PMID 24337577]; TUBB3 (BioGRID) [PMID 24337577]; TUBB4B (BioGRID) [PMID 24337577]; TUFM (BioGRID) [PMID 24337577]; VAPA (BioGRID) [PMID 24337577]; VDAC1 (BioGRID) [PMID 24337577].